PFOCR Pathway Figure Associations 2023
Organism: Homo sapiens
Source: Harmonizome

PMC1201394__F4: CDKN2A, MDM2, TSG101
  Cell Cycle Arrest and Cell Death Are Controlled by p53-dependent and p53-independent Mechanisms in Tsg101-deficient Cells (Pathway Figure Optical Character Recognition, )
PMC3228910__F2: APC, BAD, LAT, LPA, MSH2
  Expanded representation of the KEGG pathway "colorectal cancer" (Pathway Figure Optical Character Recognition, )
PMC2438299__F6: CDK1, CDK2, SKP2
  Regulation of G1/S transition by the Cdh1/APC-Skp2-p27 cascade in colon cancer Cdh1/APC is critical in regulating Skp2-p27-cyclin E/CDK2 axis, resulting in averting abnormal entry of S phase (Pathway Figure Optical Character Recognition, )
PMC2824768__F4: DDR2, FANCD2, MPG, XPC
  Entry into an ICL repair pathway depends on the mode of recognition (Pathway Figure Optical Character Recognition, )
PMC2176131__F7: EGF, EGFR, SMAD2, SMAD3, SMAD7, TGFB3
  Collagen I Promotes Epithelial-to-Mesenchymal Transition in Lung Cancer Cells via Transforming Growth Factor-B Signaling (Pathway Figure Optical Character Recognition, )
PMC3190192__F1: EGF, PRL, TGFA
  PRL crosstalk with estrogen, progesterone, EGF/TGFA, and IGF-I (Pathway Figure Optical Character Recognition, )
PMC3035094__F6: CIC, EGFR, TG
  Cic regulatory elements mediate Torso and EGFR responses (Pathway Figure Optical Character Recognition, )
PMC2266095__F2: ATM, GADD45B, SSB, XIAP
  Schematic presentation of the NFKB signaling network in radiation-induced adaptive radioresistance (Pathway Figure Optical Character Recognition, )
PMC1140402__F2: ACE, CIT, MAL, MET, TYR
  The central carbon metabolism of E (Pathway Figure Optical Character Recognition, )
PMC2735047__F3: APC, CD4, TH
  Graft-versus-Host Disease (Pathway Figure Optical Character Recognition, )
PMC2897923__F2: C3, CTHRC1, RAC1, ROCK2
  Striking the Target in Wnt-y Conditions: Intervening in Wnt Signaling During Cancer Progression (Pathway Figure Optical Character Recognition, )
PMC3001241__F1: CD4, CIITA, CTSB
  MHC class II antigen processing pathways containing P (Pathway Figure Optical Character Recognition, )
PMC2949647__F1: CDC42, CRK, ETS1, GAB1, GRB2, RAC1
  Structure and signaling machinery of the Met receptor (Pathway Figure Optical Character Recognition, )
PMC2529314__F7: APP, BCR, FER
  Interactions of KEGG pathways for differentially expressed genes in different stages of PAD (Pathway Figure Optical Character Recognition, )
PMC3020905__F6: ATF4, FTL, UBB
  Molecular Basis for Vulnerability to Mitochondrial and Oxidative Stress in a Neuroendocrine CRI-G1 Cell Line (Pathway Figure Optical Character Recognition, )
PMC3020075__F1: APC, GPC5, GRB2, LRP5, LRP6, SUFU
  GPC5 Gene and Its Related Pathways in Lung Cancer (Pathway Figure Optical Character Recognition, )
PMC3098223__F1: CAD, CCR1, CCR2, COMT
  Integrative Analysis of Transgenic Alfalfa (Medicago sativa L.) Suggests New Metabolic Control Mechanisms for Monolignol Biosynthesis (Pathway Figure Optical Character Recognition, )
PMC3185489__F2: IRS1, MTOR, PKD1, PKD2
  Some of the effects brought about by HCV on insulin signaling in hepatocytes (Pathway Figure Optical Character Recognition, )
PMC2912204__F1: MTOR, PDK1, PTEN, RHEB, TSC1, TSC2
  PIK3CA and KRAS mutations predict for response to everolimus therapy: now that's RAD001 (Pathway Figure Optical Character Recognition, )
PMC3196095__F6: CD14, IL6, LBP, PPARA, TLR4
  Proposed model (Pathway Figure Optical Character Recognition, )
PMC1995566__F7: BAD, BID, CASP2, CASP3, CASP9, ENDOG
  Oxidative stress initiates a cascade of reactions leading to cell death via one or more sequences of molecular events (Pathway Figure Optical Character Recognition, )
PMC2963118__F2: CCL22, CCL5, CSF1, IFNG, STAT1
  HRS cell and its cellular microenvironment (Pathway Figure Optical Character Recognition, )
PMC2153443__F8: SMAD4, TF, TRG
  TGFB SIGNALING BY PROINFLAMMATORY CYTOKINES IN ARTICULAR CHONDROCYTES (Pathway Figure Optical Character Recognition, )
PMC3191034__F7: AR, HMGCR, STAR
  Postulated model for GRTH negative autocrine molecular mechanism of regulation of androgen synthesis in Leydig cells (Pathway Figure Optical Character Recognition, )
PMC3066048__F1: COQ2, COQ3, COQ5, COQ6, COQ7
  Complementation of Saccharomyces cerevisiae coq7 Mutants by Mitochondrial Targeting of the Escherichia coli UbiF Polypeptide (Pathway Figure Optical Character Recognition, )
PMC3134295__F1: APAF1, BAX, BID, FADD
  Apoptotic Process (Pathway Figure Optical Character Recognition, )
PMC2936527__F1: AFMID, KMO, KYNU, NAMPT, NAPRT
  Synthesizing and Salvaging NAD+: Lessons Learned from Chlamydomonas reinhardtii (Pathway Figure Optical Character Recognition, )
PMC2933224__F3: GATA3, STAT3, STAT6
  Gradient Descent Optimization in Gene Regulatory Pathways. (Pathway Figure Optical Character Recognition, )
PMC1829400__F5: CHRD, DCN, MYC, NOG
  TGFB signaling pathway (Pathway Figure Optical Character Recognition, )
PMC3057180__F1: BRCA1, BRCA2, PARP1, POLM, SSB
  Backup DNA repair pathway (Pathway Figure Optical Character Recognition, )
